cytosolic part
Homo sapiens, Harmonizome dataset COMPARTMENTS Curated Protein Localization Evidence Scores

Any constituent part of cytosol, that part of the cytoplasm that does not contain membranous or particulate subcellular components. (Gene Ontology, GO_0044445)

Set type: cellular component
Association: protein-cellular component associations by integrating evidence from manual literature curation
Measurement: association by literature curation

Genes (190):
BLOC1S2, HBA1, PSMC5, CASP9, BLOC1S4, IKBKB, RPS15A, RPL41, HBA2, RPL36A, RPS13, RPS12, RPS11, RPS10, RPS17, RPS16, RPS15, RPLP0, RPLP1, RPLP2, ERC1, HBB, RPS3A, PFDN2, PFDN6,
RPL3L, RPL38, RPL39, RPL36, RPL34, RPL35, RPL32, RPL30, RPL23A, RPL27A, RPL13A, RPS14, RPS19, RPS6, RPS3, RPS2, RPS9, RPS8, RPSA, RPL29, RPL28, RPL24, RPL27, RPL26, RPL21,
RPL23, RPL22, CHUK, RPL10A, RPS7, SNAPIN, RPS4X, RPS18, PIK3CA, PIK3CD, PIK3CG, RPS5, RPL14, RPL15, RPL17, RPL10, RPL11, RPL13, RPL18, RPL19, RPL39L, FAU, RPS27A, RPL10L, BLOC1S3,
RPL12, CIAO2B, PFKM, PFKL, RPL8, RPL9, RPL6, RPL4, RPL5, RPL3, RPL7, APAF1, GET4, IKBKG, MTOR, BAG6, RPS29, RPS28, RPS21, RPL18A, BLOC1S6, BLOC1S1, UBA52, CIAO3, RPL7A,
UBL4A, RPS4Y1, RPL37A, RPS26, RPS27, RPS24, RPS25, RPS23, RPS20, RPS18P12, RPL35A, RPL31, TSC1, AHSP, MMS19, DTNBP1, RPL37, TSC2, PFKFB1, CIAO1, BLOC1S5, PYDC1, PIK3R1, PYCARD, PIK3R5,
TRIM40, FXR2, HBD, HBQ1, GUCY1A1, HBZ, PIK3R6, APOD, HPS1, NUFIP1, HPS6, HBE1, CYB5R3, EIF2AK4, HPS3, HPS4, MRPS7, GUCY1B1, AHR, HPS5, PIK3C2A, PIK3C2G, PIK3CB, PIK3C2B, PIK3C3,
ENO2, ZCCHC17, VBP1, HBG1, HBM, ENO1, HBG2, REPIN1, UXT, PFDN4, ENO3, ENO4, PDRG1, PIK3R3, PSMC4, CCT8, CCT2, CCT3, CCT7, CCT4, SNORA29, CCT5, PIK3R2, URI1, PFDN5,
UACA, CCT6B, METAP1, CCT6A, KXD1, IDE, PFDN1, CASP8, CASP10, TICAM1, CFLAR, RIPK1, FADD, RIPK3, VAC14
